peptidyl-arginine N-methylation
Homo sapiens, Gene Ontology annotations

The addition of a methyl group onto a nitrogen atom of an arginine residue in a protein.

Identifier: GO:0035246
Parent terms: is a peptidyl-arginine methylation
Child terms with annotated genes: peptidyl-arginine omega-N-methylation (1)
Aspect: biological process
Evidence codes: IDA direct assay

Genes annotated directly (1):
- PRMT5 (protein arginine methyltransferase 5): acts upstream of or within, IDA PMID:15369763

Further genes annotated to more specific terms (1):
NDUFAF7
